guanine deaminase activity
Escherichia coli K-12, Gene Ontology annotations

Catalysis of the reaction: guanine + H2O + H+ = xanthine + NH4+.

Identifier: GO:0008892
Parent terms: is a hydrolase activity, acting on carbon-nitrogen (but not peptide) bonds, in cyclic amidines; is a deaminase activity
Aspect: molecular function
Evidence codes: IBA biological aspect of ancestor; IDA direct assay; IEA electronic annotation

Genes annotated directly (1):
- guaD (guanine deaminase): enables, IDA PMID:10913105; IEA; IBA
